Guanylate cyclase (GC)
Therapeutic Target Database, successful target

Synonyms: Guanylyl Cyclase
Class: Phosphorus-oxygen lyase

Drugs by highest clinical status
Approved: Erythrityl Tetranitrate (stimulator); Isosorbide Dinitrate (stimulator); Isosorbide Mononitrate (stimulator); Methylene blue (inhibitor); Nitric Oxide (stimulator)
Phase 2: Pirsidomine (modulator); IW-1701
